Organism: Homo sapiens
Source: CellMarker 2.0
Tissue: Blood
Condition: Underlying hematologic malignancy

Marker genes (1):
- CCR7 (C-C motif chemokine receptor 7): experiment (PMID 30262565)

Cell type: Central memory CD8+ T cell, Blood, Underlying hematologic malignancy
Cell Ontology: CL:0000907
Papers: T-cell receptor-α repertoire of CD8+ T cells following allogeneic stem cell transplantation using next-generation sequencing. Haematologica 2019 (PMID 30262565)
